Set: GAPVD1
Species: Homo sapiens
Database: Harmonizome dataset Pathway Commons Protein-Protein Interactions
Description: GTPase activating protein and VPS9 domains 1.  (NCBI Entrez Gene Database, 26130)
Link: http://www.ncbi.nlm.nih.gov/gene/26130
Set type: interacting protein
Association: protein-protein associations from low-throughput or high-throughput protein-protein interaction data
Measurement: association by data aggregation

Genes (776):
AAK1, ABI1, ABL2, ABLIM1, ABR, ACAP2, ACOX3, ACSF2, ACTB, ACTN4, ACVR1, ACVR1B, ACVR2B, ADAM28, ADCK1, ADK, ADRM1, AFF4, AGAP3, AGK, AHNAK, AHRR, ALDOA, ALPK3, AMPD2,
ANAPC5, ANAPC7, ANKFY1, ANP32A, ANXA2, ANXA6, ANXA9, AP1S1, AP2A1, AP2A2, AP2B1, AP2M1, AP3B1, AP3D1, AP3M1, AP3S1, APPL2, ARAF, ARAP3, ARCN1, ARF6, ARFGEF1, ARFGEF2, ARFRP1, ARHGAP1,
ARHGAP17, ARHGAP18, ARHGAP8, ARHGEF1, ARHGEF10L, ARHGEF2, ARHGEF26, ARL15, ARL2, ARL5A, ARL6IP1, ARL8B, ATAD3B, ATF2, ATG3, ATP5F1A, ATP5F1B, ATP5F1C, ATP6V0C, ATP6V1A, ATP6V1B2, ATP6V1C2, ATP6V1D, ATP6V1E1, ATP6V1H,
ATR, AURKA, AURKB, AZI2, BAD, BAIAP2, BCAP31, BIN1, BLOC1S1, BLOC1S2, BLOC1S4, BLTP3B, BMP2K, BMPR1A, BNIP1, BRAF, BRD3, BRD4, BTK, C1QBP, C2CD5, CAB39, CAD, CALM1, CALR,
CAMK2B, CAMK2D, CAMK2G, CAMKK1, CAMKK2, CASK, CBL, CCDC6, CCNH, CDC23, CDC25C, CDC42, CDC42BPB, CDC42BPG, CDC42EP1, CDC42SE2, CDIPT, CDK1, CDK11A, CDK12, CDK16, CDK17, CDK18, CDK2, CDK5,
CDK7, CDK9, CEP170, CEP170B, CHEK1, CHMP6, CHP1, CIB1, CISD2, CKAP5, CLASP1, CLASP2, CLCN7, CLK1, CLN5, CLPB, CLTA, COG3, COG4, COG5, COPB1, COPB2, COPE, COPS2, COPZ1,
COQ8A, CPLX1, CPS1, CRTC2, CRTC3, CRY1, CRY2, CSK, CSNK1A1, CSNK1D, CSNK1E, CSNK1G3, CSNK2A1, CSNK2A2, CSNK2B, CTSA, CUX1, CYFIP2, CYLD, DCK, DCTN2, DCTPP1, DDR1, DDX6, DENND1A,
DENND4A, DENND4C, DGKQ, DIAPH1, DMTN, DNM1L, DOCK1, DOCK11, DOCK5, DOK1, DOK2, DOP1B, DTNBP1, DUSP3, DYNC1I2, DYNC1LI1, DYNC1LI2, DYNLL1, DYNLRB1, DYRK1A, ECSIT, EDC3, EGFR, EHD1, EHD4,
EIF2AK1, EIF2AK4, EIF3J, EIF4A1, EIF4E2, EIF5A, ELAVL1, ELMO3, EPB41L2, EPB41L3, EPB41L5, EPHB1, EPHB2, EPHB4, ERBB3, ERBIN, ERGIC1, ERGIC2, ERLIN2, EXO1, EXOC1, EXOC2, EXOC3, EXOC4, EXOC5,
EXOC6, EXOC7, EXOC8, EXPH5, FAM110A, FAM110B, FER, FERMT1, FGD3, FGD4, FGFR1, FIG4, FLII, FNBP1L, FOXK1, FOXO3, FRYL, FYN, G3BP1, GADD45GIP1, GAK, GALC, GARRE1, GBA1, GBF1,
GDI2, GFPT1, GIGYF1, GIGYF2, GM2A, GNA11, GNAQ, GOLGA7, GOLIM4, GOLPH3, GOLPH3L, GOLT1B, GOPC, GOSR1, GOSR2, GPI, GPRC5A, GRAMD1A, GRIP1, GRTP1, GSK3A, GSK3B, GTPBP1, HAUS1, HAUS3,
HAX1, HCK, HDAC4, HDAC5, HDAC7, HGS, HIP1, HIP1R, HIPK1, HLA-B, HNRNPA1, HNRNPR, HOOK1, HOOK2, HRNR, HSP90AB1, HTT, ILK, INPPL1, IQGAP1, IRF9, IRS2, IRS4, IST1, ITPK1,
JAK1, JAK2, KHDRBS1, KIAA0930, KIAA1671, KIF11, KIF1B, KIF1C, KIF5B, KIT, KLC1, KLC2, KLC4, KNTC1, KSR1, LAMP1, LAMP2, LAMTOR3, LANCL1, LARP1, LEMD3, LIMA1, LIMK1, LIMK2, LIN7C,
LMO7, LRBA, LRRC47, LSG1, LSM14A, LTV1, LUZP1, LYN, MAD2L1, MAP1S, MAP2K1, MAP2K2, MAP2K3, MAP2K4, MAP3K11, MAP3K2, MAP3K3, MAP3K4, MAP4K2, MAP4K5, MAPK1, MAPK13, MAPK14, MAPK3, MAPK6,
MAPK8, MAPK9, MAPKAPK2, MARK1, MARK2, MARK3, MARK4, MAST2, MCC, MCM2, MELK, MIF, MLLT1, MNAT1, MOB1B, MON2, MOSPD2, MTMR12, MTOR, MTREX, MVB12A, MVP, MYO6, MYOF, NAAA,
NACA4P, NADK, NAGLU, NAPA, NAPG, NAV1, NCAPG, NCK2, NCKAP1, NCKIPSD, NCSTN, NEDD1, NEK11, NEK6, NEK9, NELFA, NELFB, NEU1, NF1, NF2, NIBAN2, NKIRAS2, NLK, NME1, NME2P1,
NQO2, NR3C1, NRAS, NRF1, NSF, NTRK1, NUDC, OSBP, OSBPL11, OSBPL3, OSBPL8, OXSR1, PACSIN2, PAK4, PARP8, PCBP1, PCTP, PCYOX1, PDCD4, PDE4A, PDHA1, PDPK1, PDS5A, PDS5B, PDZD8,
PER1, PER2, PFKFB2, PFN1, PGAM5, PGK1, PHLDA2, PHLDA3, PHLDB2, PI4KB, PICK1, PIK3C2A, PIK3R1, PIK3R4, PIP4K2C, PITPNA, PITPNM1, PKM, PKMYT1, PKN1, PKN3, PKP2, PLA2G4A, PLEK2, PLEKHA1,
PLEKHA5, PLEKHA7, PLEKHF2, PLIN3, PLK4, PMF1, PPFIA1, PPFIBP1, PPIA, PPM1B, PPM1H, PPP1CA, PPP2R1B, PPP2R2A, PPP2R5D, PPT1, PRKAA1, PRKAB1, PRKAB2, PRKAG1, PRKAR2A, PRKCA, PRKCB, PRKCD, PRKCQ,
PRKD2, PRKDC, PSAP, PSEN1, PTK2, PTK2B, PTP4A1, PTPN1, PTPN13, PTPN14, PTPN18, PTPN6, PTPN9, PUM1, R3HDM1, R3HDM2, RAB11FIP1, RAB11FIP2, RAB13, RAB18, RAB1A, RAB1B, RAB20, RAB21, RAB25,
RAB2A, RAB35, RAB3GAP2, RAB43, RAB5A, RAB5B, RAB7A, RAB8A, RAB9A, RABL2A, RAC1, RAD21, RAF1, RALA, RALB, RALGPS2, RAN, RANBP1, RANGAP1, RAP1A, RAP1GDS1, RAP2B, RAPGEF6, RASAL2, RB1,
RBX1, REEP4, REPS1, RHEB, RHOA, RHOF, RHOG, RHOT1, RHOT2, RIC8A, RICTOR, RIN1, RINT1, RIPK2, RMND1, ROCK1, RPS6KA1, RPS6KA2, RPS6KA3, RPS6KA4, RPS6KA5, RRAS, RRAS2, RRP12, RSU1,
RTKN, RUFY1, SACK1A, SACK1B, SACK1H, SACM1L, SAMD4A, SAMD4B, SCAMP1, SCAMP2, SCAMP3, SCAMP4, SCARB2, SCFD2, SCYL1, SDF4, SEC16A, SEC22B, SEC31A, SEC61A1, SEC61B, SEC61G, SEL1L, SELENBP1, SEPTIN10,
SEPTIN11, SEPTIN2, SEPTIN7, SEPTIN8, SEPTIN9, SF3A1, SFT2D2, SGK3, SH2D3A, SH3BP1, SH3GL2, SH3GLB1, SH3GLB2, SH3PXD2A, SH3RF1, SH3RF3, SHC1, SHD, SHKBP1, SHROOM3, SIGMAR1, SIK2, SIK3, SIPA1L3, SIRT7,
SKP1, SLC30A9, SLK, SMAD2, SMAD4, SMC1A, SMC3, SMC4, SNAP23, SNAP29, SNAPIN, SNF8, SNTB2, SNX1, SNX12, SNX13, SNX14, SNX15, SNX17, SNX2, SNX24, SNX27, SNX3, SNX4, SNX5,
SNX6, SNX7, SNX8, SNX9, SORBS1, SORBS2, SPC25, SPEG, SRC, SRGAP2, SRRM2, SSB, STAM, STARD7, STAT1, STAT3, STAT5A, STAT5B, STAT6, STEAP3, STK16, STK3, STK38, STK39, STOML2,
STOX2, STX12, STX17, STX18, STX3, STX4, STX5, STX7, STXBP2, STXBP3, SYK, SYNJ2BP, TAGLN2, TANC2, TANK, TAOK1, TAOK3, TAP1, TAP2, TBC1D1, TBC1D10B, TBC1D15, TBC1D17, TBC1D22A, TBC1D22B,
TBC1D4, TBC1D5, TBC1D9B, TBK1, TBKBP1, TEC, TELO2, TESK2, TGFBR1, TGFBRAP1, TJP2, TKT, TLN1, TM9SF1, TMED1, TMEM94, TMX1, TNFAIP8, TNFRSF14, TNIK, TNK1, TNK2, TP53BP2, TPD52L1, TRAPPC3,
TRAPPC4, TRAPPC5, TRIM28, TRIM32, TSC1, TSC2, TSG101, TSR1, TTC19, TTC28, TTI1, TTN, TUBA1B, TUBGCP2, TXLNA, TYK2, UBC, ULK3, UNC93B1, URGCP, USE1, USO1, USP54, USP8, USP9X,
VAC14, VAMP3, VAPA, VAPB, VASP, VAV2, VIPAS39, VPS11, VPS13B, VPS16, VPS18, VPS25, VPS26A, VPS28, VPS29, VPS33A, VPS33B, VPS35, VPS36, VPS37B, VPS39, VPS45, VPS51, VPS52, VRK1,
VTA1, WASH2P, WASHC4, WASHC5, WDFY1, WDFY3, WEE1, WLS, WNK1, XPO4, XPO7, XPOT, YES1, YIF1A, YKT6, YWHAB, YWHAE, YWHAG, YWHAH, YWHAQ, YWHAZ, ZCCHC8, ZFP36L2, ZFPL1, ZW10,
ZWILCH
